GO0001948 glycoprotein binding
Homo sapiens, miEAA, miRWalk GO mature

microRNAs (73):
- hsa-miR-25-3p
- hsa-miR-324-5p
- hsa-miR-34a-5p
- hsa-miR-378a-3p
- hsa-miR-7-5p
- hsa-let-7a-5p
- hsa-miR-484
- hsa-let-7d-5p
- hsa-miR-657
- hsa-miR-1271-5p
- hsa-miR-9-3p
- hsa-miR-133b
- hsa-miR-23a-3p
- hsa-miR-222-3p
- hsa-miR-215-5p
- hsa-miR-196a-5p
- hsa-miR-23b-3p
- hsa-miR-1-3p
- hsa-miR-20a-5p
- hsa-miR-103a-3p
- hsa-miR-335-5p
- hsa-miR-769-5p
- hsa-miR-296-3p
- hsa-miR-132-3p
- hsa-miR-93-3p
- hsa-miR-615-3p
- hsa-miR-9-5p
- hsa-miR-151a-5p
- hsa-miR-200c-3p
- hsa-miR-149-5p
- hsa-miR-744-5p
- hsa-miR-193b-3p
- hsa-miR-15b-5p
- hsa-miR-451a
- hsa-miR-16-5p
- hsa-miR-146a-5p
- hsa-miR-17-5p
- hsa-miR-145-5p
- hsa-miR-10a-5p
- hsa-miR-183-5p
- hsa-miR-423-3p
- hsa-miR-18a-5p
- hsa-miR-130b-3p
- hsa-miR-30c-5p
- hsa-miR-93-5p
- hsa-miR-31-5p
- hsa-miR-331-3p
- hsa-let-7b-5p
- hsa-miR-221-3p
- hsa-miR-152-3p
- hsa-miR-155-5p
- hsa-miR-21-5p
- hsa-miR-424-5p
- hsa-miR-107
- hsa-miR-375-3p
- hsa-miR-19b-3p
- hsa-miR-26a-5p
- hsa-miR-30a-3p
- hsa-miR-98-5p
- hsa-miR-192-5p
- hsa-miR-19a-3p
- hsa-miR-128-3p
- hsa-miR-92b-3p
- hsa-miR-30a-5p
- hsa-miR-148b-3p
- hsa-miR-130a-3p
- hsa-miR-186-5p
- hsa-miR-181b-5p
- hsa-miR-92a-3p
- hsa-miR-26b-3p
- hsa-miR-214-3p
- hsa-miR-124-3p
- hsa-miR-26b-5p
